KLF12 (KLF transcription factor 12)
Homo sapiens, ChEA3 tissue library, skin

Content: genes co-expressed with the factor in samples of this tissue

Co-expressed genes (300):
UNC5C, TSEN15P2, IPCEF1, RP11-402J7.2, FAM181A, GRIK4, DEFB109A, COX5BP2, EFR3A, AC073109.2, ANKRD20A1, CEP120, TRAF5, KARS1P2, SMCHD1, GSAP, LRRC9, SCGB2A1, MTATP6P11, RPS15AP27, DOCK7, AGTR1, AGR3, DLEU7, EFHC2,
RP11-292B8.2, AC097463.1, RP11-308D16.1, BEND5, SPATA6, CTC-325H20.7, INSL5, OR13E1P, CFAP90, RP11-728K20.1, KLRB1, TEX26, VN1R51P, CCDC54, YBX1P7, RP11-747H7.1, CRH, CCP110, TTC29, KCNJ8, AKAP11, MTND4LP24, C11orf97, RP11-747H12.7, AMELX,
APOBEC4, RP11-483M24.2, RP5-926E3.1, MTCO1P7, CRISP2, ZNF8-ERVK3-1, OR52H1, DNAI7, SCAF8, SFTPA2, RP11-756P10.7, RP11-747H12.4, RP11-460N20.4, TMEM14EP, HS6ST2, RP4-665N4.4, CDC14A, NPIPB6, TEKT1, DOCK11, SPDYE19P, CTC-303L1.1, NREP, NR2C2, LRRC10B,
USP24, RBM17P2, RIIAD1, MTCO3P28, CATSPERD, RP11-467J12.4, RP11-203L2.3, PIK3CG, RASSF2, SLC16A12, HMGN2P28, GPD1L, PCGF5, ZNF564, GOLGA8N, EIF4BP2, PRKACB, C6orf118, FRMPD2B, CNIH2, RPS7P3, SFR1P1, UBQLNL, ZFP3, POM121L10P,
KIF27, SQSTM1P1, RAD17P1, DRC9, NSD3, AC007679.4, SPMIP6, MAML3, AF196972.3, PBRM1, EPC2, EMID1, AADAC, ASXL3, CFAP144, ZNF148, QKI, SESTD1, ARMC3, MAP6, DDX17, CIMAP3, HS2ST1, VTI1BP4, DYNLRB2,
RSPH4A, MTRNR2L3, DENND11, ARMC2, SF3A3P1, CCDC81, UBXN10, RFX3, TTLL6, RB1, RP11-321E8.8, TTLL9, ARHGEF6, DNALI1, MTAPP1, SP3, GCNT1P1, MS4A8, C2CD5, FAM216B, SUSD4, DPY19L1, PPP1R42, KLHL15, SPEF1,
USP51, CR392000.1, AL365273.1, DHX40, CCDC74B, ZNF663P, FGF20, BCL2, LRRC70, ROPN1L, CCDC190, CHST9, SPATS1, PCM1, KCTD9P4, RP13-383K5.4, DNAI2, ERBB4, CTB-16J4.1, LIFR, IQUB, INPP4A, LMBRD2, KLHL10, RP11-342A23.1,
WIPF1, AC026348.1, ZBTB33, SEPTIN2, USP1, VPS13A, LGALS2, OR7E47P, RNF169, C1orf141, PPP4R3B, LDLRAD4, CTDSPL2, MYLIP, DISC1, DPY19L4, KLHL14, KB-1205A7.1, MTND4P23, FAM184A, BMI1, RPS3AP30, PZP2P, RPL30P2, MARK3P1,
FAM168A, SLC4A1APP2, EXOC5, SRSF1, ZMYND11, H4C7, PGRMC2, ZBTB44, ASB9P1, AC022153.1, RP11-18B3.3, MAP3K2, CTD-2020P22.1, GUCY1A2, CDC50A, ZC3H6, TMPO, ADGB, LRRC58, RP3-509I19.6, PURB, NEK9, DNAI1, NIN, ANGEL2,
PREX1, ABCD2, GNAQ, USP12, TENM1, TMEM190, GPR180, PHF10, MAPK10, CEP78, WDR86, LPGAT1, IKZF1, CFAP100, RP11-646I19.1, CNOT6L, LPP, NIPBL, CEP126, AP000866.1, CNTN4, CTD-2010I16.1, STOX1, RPGRIP1L, BRD9P2,
SOS1, PRR18, RBM17P3, IPO8, SNRPCP13, NXF4, RP11-405F3.2, HNMT, NUP153, FSTL1, TARBP1, NUCKS1, VPS13C, DYNLT5, ZDBF2, ZMYM4, CLTC, SETX, LMBR1, GOLGA8J, TRDMT1, RP11-588L15.1, PCNX1, JRKL, ZBTB10,
RP11-488L18.4, RASA2, CCDC39, CFAP44, SLC9C2, ATM, ANKRD20A11P, CFAP276, TRIP12, SDC2, KMT5B, CUL5, MAP2K4P1, ANKRD45, NPIPB9, CFAP70, C20orf96, ZKSCAN8, TGFBR1, CLIC4, FBXL3, AC013264.1, PIGZ, MED13, NOTCH2
